Curated gene-disease associations, DisGeNET
Organism: Homo sapiens
Each line gives the genes, then the name.

GRIN1 -> NEURODEVELOPMENTAL DISORDER WITH OR WITHOUT HYPERKINETIC MOVEMENTS AND SEIZURES, AUTOSOMAL DOMINANT
GRIN1 -> NEURODEVELOPMENTAL DISORDER WITH OR WITHOUT HYPERKINETIC MOVEMENTS AND SEIZURES, AUTOSOMAL RECESSIVE
GRIA4 -> NEURODEVELOPMENTAL DISORDER WITH OR WITHOUT SEIZURES AND GAIT ABNORMALITIES
GABBR2 -> NEURODEVELOPMENTAL DISORDER WITH POOR LANGUAGE AND LOSS OF HAND SKILLS
PLAA -> NEURODEVELOPMENTAL DISORDER WITH PROGRESSIVE MICROCEPHALY, SPASTICITY, AND BRAIN ANOMALIES
IRF2BPL -> NEURODEVELOPMENTAL DISORDER WITH REGRESSION, ABNORMAL MOVEMENTS, LOSS OF SPEECH, AND SEIZURES
DHX30 -> NEURODEVELOPMENTAL DISORDER WITH SEVERE MOTOR IMPAIRMENT AND ABSENT LANGUAGE
WDR45B -> NEURODEVELOPMENTAL DISORDER WITH SPASTIC QUADRIPLEGIA AND BRAIN ABNORMALITIES WITH OR WITHOUT SEIZURES
UFC1 -> NEURODEVELOPMENTAL DISORDER WITH SPASTICITY AND POOR GROWTH
WARS2 -> NEURODEVELOPMENTAL DISORDER, MITOCHONDRIAL, WITH ABNORMAL MOVEMENTS AND LACTIC ACIDOSIS, WITH OR WITHOUT SEIZURES
NF1 -> NEUROFIBROMATOSIS, FAMILIAL SPINAL
SPRED1 -> NEUROFIBROMATOSIS, TYPE 1-LIKE SYNDROME
PTRH2 -> NEUROLOGIC, ENDOCRINE, AND PANCREATIC DISEASE, MULTISYSTEM, INFANTILE-ONSET
RYR1 -> NEUROMUSCULAR DISEASE, CONGENITAL, WITH UNIFORM TYPE 1 FIBER (disorder)
CTSD -> NEURONAL CEROID LIPOFUSCINOSIS DUE TO CATHEPSIN D DEFICIENCY
HSPB8 -> NEURONOPATHY, DISTAL HEREDITARY MOTOR, TYPE IIA
HSPB1 -> NEURONOPATHY, DISTAL HEREDITARY MOTOR, TYPE IIB
HSPB3 -> NEURONOPATHY, DISTAL HEREDITARY MOTOR, TYPE IIC
FBXO38 -> NEURONOPATHY, DISTAL HEREDITARY MOTOR, TYPE IID
WARS1 -> NEURONOPATHY, DISTAL HEREDITARY MOTOR, TYPE IX
GARS1, BSCL2, REEP1 -> NEURONOPATHY, DISTAL HEREDITARY MOTOR, TYPE V
REEP1 -> NEURONOPATHY, DISTAL HEREDITARY MOTOR, TYPE VB
EGR2, MPZ -> NEUROPATHY, CONGENITAL HYPOMYELINATING, 1, AUTOSOMAL RECESSIVE
MPZ -> NEUROPATHY, CONGENITAL HYPOMYELINATING, 2
CNTNAP1 -> NEUROPATHY, CONGENITAL HYPOMYELINATING, 3
SLC25A46 -> NEUROPATHY, HEREDITARY MOTOR AND SENSORY, TYPE VIB
SPTLC2 -> NEUROPATHY, HEREDITARY SENSORY AND AUTONOMIC, TYPE IC
DST -> NEUROPATHY, HEREDITARY SENSORY AND AUTONOMIC, TYPE VI
SCN11A -> NEUROPATHY, HEREDITARY SENSORY AND AUTONOMIC, TYPE VII
PRDM12 -> NEUROPATHY, HEREDITARY SENSORY AND AUTONOMIC, TYPE VIII
ATL1 -> NEUROPATHY, HEREDITARY SENSORY, TYPE ID
ATL3 -> NEUROPATHY, HEREDITARY SENSORY, TYPE IF
KIF1A -> NEUROPATHY, HEREDITARY SENSORY, TYPE IIC
FBLN5 -> NEUROPATHY, HEREDITARY, WITH OR WITHOUT AGE-RELATED MACULAR DEGENERATION
VPS45, RBSN -> NEUTROPENIA, SEVERE CONGENITAL, 5, AUTOSOMAL RECESSIVE
JAGN1 -> NEUTROPENIA, SEVERE CONGENITAL, 6, AUTOSOMAL RECESSIVE
CSF3R -> NEUTROPENIA, SEVERE CONGENITAL, 7, AUTOSOMAL RECESSIVE
NF1, RNF135 -> NF1 Microdeletion Syndrome
NGLY1, PGM1 -> NGLY1 deficiency
NPC2 -> NIEMANN-PICK DISEASE, TYPE C2
